Organism: Rattus norvegicus
Source: miEAA, GO Annotations indirect mature

microRNAs (1):
- rno-miR-30e-5p

microRNA set: amine binding (GO:0043176)
